Organism: Sus scrofa
Source: Gene Ontology annotations
Aspect: biological process
Evidence codes: IEA electronic annotation

Genes annotated directly (2):
- FOSL2 (FOS like 2, AP-1 transcription factor subunit): involved in, IEA
- JUN (Jun proto-oncogene, AP-1 transcription factor subunit): involved in, IEA

GO term: transforming growth factor beta1 production
The appearance of transforming growth factor-beta1 due to biosynthesis or secretion following a cellular stimulus, resulting in an increase in its intracellular or extracellular levels.
Identifier: GO:0032905
Synonyms: TGF-B1 production; TGFB1 production; transforming growth factor-beta1 production
Parent terms: is a transforming growth factor beta production
